Set: BIOCARTA_PEPI_PATHWAY
Species: Homo sapiens
Database: MSigDB 2026.2.Hs, BioCarta pathways
Description: Proepithelin Conversion to Epithelin and Wound Repair Control

Members (8):
- CELA2B (chymotrypsin like elastase 2B)
- CELA1 (chymotrypsin like elastase 1)
- CELA2A (chymotrypsin like elastase 2A)
- ELANE (elastase, neutrophil expressed)
- GRN (granulin precursor)
- CXCL8 (C-X-C motif chemokine ligand 8)
- CELA3B (chymotrypsin like elastase 3B)
- SLPI (secretory leukocyte peptidase inhibitor)
